GO term: positive regulation of cell cycle phase transition
Species: Macaca mulatta
Database: Gene Ontology annotations
Description: Any process that activates or increases the frequency, rate or extent of cell cycle phase transition.
Identifier: GO:1901989
Synonyms: activation of cell cycle transition; positive regulation of cell cycle transition; up regulation of cell cycle phase transition; up regulation of cell cycle transition; up-regulation of cell cycle phase transition; up-regulation of cell cycle transition
Parent terms: is a positive regulation of cell cycle process; is a regulation of cell cycle phase transition
Regulates: positively regulates cell cycle phase transition
Child terms with annotated genes: negative regulation of cell cycle checkpoint (5); positive regulation of mitotic cell cycle phase transition (61); positive regulation of meiotic cell cycle phase transition (4); positive regulation of metaphase/anaphase transition of cell cycle (15); positive regulation of cell cycle G2/M phase transition (22); positive regulation of cell cycle G1/S phase transition (36)
Aspect: biological process
Evidence codes: IEA electronic annotation

Genes annotated directly (1):
- ZNF16 (zinc finger protein 16): involved in, IEA

Further genes annotated to more specific terms (74):
NPM1, PAF1, GLI1, CCNB1, CDC7, CCNE1, KMT2E, MAPK15, FBXO5, PLK1, STXBP4, CDC20, DYRK3, CDC23, CPAP, CUL3, MBLAC1, ANAPC11, RRM2, ADAM17, MTBP, DDX3X, LSM10, ANKRD17, RPTOR,
RAB11A, STIL, KLHL18, CDK1, ANAPC7, RAD51C, MAD2L1BP, CCNE2, PPP1R10, STOX1, PRAP1, RGCC, SASS6, SKA3, CDC25A, EIF4G1, FGF10, PKP3, EZH2, PAGR1, TBX2, CPSF3, ATAD5, VPS4B, RAD51B,
RCC2, TIGAR, LSM11, CCND1, CDC25B, CCND2, TFDP1, DTL, RRM2B, CCND3, RRM1, DBF4B, NSMCE2, CDK4, ADAMTS1, SKA1, PLCB1, ANAPC5, AIF1, CDC16, CDC73, CDC25C, RDX, RB1
